positive regulation of L-proline catabolic process
Arabidopsis thaliana, Gene Ontology annotations

Any process that activates or increases the frequency, rate or extent of L-proline catabolic process.

Identifier: GO:2001158
Synonyms: positive regulation of proline breakdown to glutamate; positive regulation of proline degradation to glutamate
Parent terms: is a positive regulation of catabolic process; is a positive regulation of amino acid metabolic process; is a positive regulation of small molecule metabolic process; is a regulation of L-proline catabolic process
Regulates: positively regulates L-proline catabolic process
Aspect: biological process
Evidence codes: IMP mutant phenotype

Genes annotated directly (1):
- VPS34 (vacuolar protein sorting 34): involved in, IMP PMID:25628629
